Bradyarrhythmia (Disorder)
Homo sapiens, Harmonizome dataset DisGeNET Gene-Disease Associations

Link: https://www.disgenet.org/browser/0/1/0/C0079035
Set type: disease
Association: gene-disease associations curated from genetic association studies
Measurement: genetic association by data aggregation from genome-wide association and other genetic association studies

Genes (10):
- ACHE (acetylcholinesterase (Yt blood group))
- CRPPA (CDP-L-ribitol pyrophosphorylase A)
- DUOXA1 (dual oxidase maturation factor 1)
- GIPC1 (GIPC PDZ domain containing family member 1)
- KCNJ3 (potassium inwardly rectifying channel subfamily J member 3)
- KCNJ5 (potassium inwardly rectifying channel subfamily J member 5)
- KCNQ1 (potassium voltage-gated channel subfamily Q member 1)
- LMNA (lamin A/C)
- PTPN11 (protein tyrosine phosphatase non-receptor type 11)
- SCN5A (sodium voltage-gated channel alpha subunit 5)
